Organism: Danio rerio
Source: Alliance of Genome Resources disease annotations
Evidence codes: IEA electronic annotation; TAS traceable author statement

Associated genes (3):
- mt-nd1 (NADH dehydrogenase 1, mitochondrial): implicated via orthology, IEA based on MT-ND1 (Hsa)
- wfs1a: implicated via orthology, IEA based on WFS1 (Hsa)
- wfs1b: implicated, TAS (sa16422) PMID:34650143 | implicated via orthology, IEA based on WFS1 (Hsa)

Further genes annotated to more specific terms (1):
- cisd2 (CDGSH iron sulfur domain 2)

Disease: Wolfram syndrome
A syndrome that is characterized by diabetes mellitus, optic atrophy, and deafness.
Identifier: DOID:10632
Synonyms: diabetes insipidus and mellitus with optic atrophy and deafness; diabetes insipidus, diabetes mellitus, optic atrophy, and deafness; DIDMOAD; DIDMOAD syndrome; DIDMOADUD; WFS
Parent terms: is a Deaf-Blind Disorders; is a Hereditary Optic Atrophies; is a diabetes insipidus; is a type 1 diabetes mellitus
Child terms with annotated genes: autosomal dominant Wolfram syndrome (2); Wolfram syndrome 1 (2); Wolfram syndrome 2 (1)
